# complement component C4b receptor activity

Organism: Homo sapiens
Source: Gene Ontology annotations
Aspect: molecular function
Evidence codes: IDA direct assay

Combining with the C4b product of the classical complement cascade and transmitting the signal from one side of the membrane to the other to initiate a change in cell activity.

Genes annotated directly (1):
- CR1 (complement C3b/C4b receptor 1 (Knops blood group)): enables, IDA PMID:2972794

Identifier: GO:0001861
Parent terms: is a opsonin receptor activity; is a complement receptor activity
